PMC5077964-oncotarget-07-31623-s004.xlsx-Cluster1 UP Nutlin Nutlin Wip1i-Gene Symbol
Homo sapiens, Enrichr library Rummagene signatures

Study: PMC5077964
Set type: gene sets mined from supplementary tables of open-access papers
Resource: https://rummagene.com/

Labelled up (199):
ABCA1, ABCA12, ACER2, ACHE, ACTA2, ADAMTS7, AEN, AKR1B10, AKR1B15, ALDH1A3, ALS2CL, ANK1, ANKRA2, AQP3, ARFGAP3, ARSA, ARVCF, ASTN2, ATF3, BAIAP2L1, BAX, BBC3, BCL2L1, BEX4, BLNK,
BTG2, C1QTNF6, CALCOCO1, CAPN13, CAPN2, CAPN8, CATSPERG, CCNG1, CD44, CDC14A, CDKN1A, CEL, CEP85L, CES2, CLCA2, CLIP2, CPM, CROT, CUEDC1, CYFIP2, DAPK1, DCP1B, DDB2, DDIT4, DGKA,
DUSP4, DYRK1B, EDA2R, EFCAB10, EPAS1, EPHA2, EPS8L2, FANK1, FAS, FBLIM1, FBXO32, FDXR, FN1, FOSL1, FSTL4, GAD1, GADD45A, GADD45G, GAMT, GAS6, GASK1B, GDF15, GEM, GGT6, GLS2,
GPR87, GRIN2C, GSN, HES2, HHAT, HLA-DQB1, HLA-DQB2, HSPB8, ID3, IER5, IKBIP, INKA2, INPP1, INPP5D, INSYN2A, IQCN, ITGA3, JAG1, JCAD, KANK3, KCNN4, KLHDC7A, KLRG2, LACC1, LIF,
LIMK2, LMO7, LOXL4, LPAR6, LRP1, LXN, LY6D, LYNX1, LYNX1-SLURP2, MAF, MAP1B, MDM2, MICALL1, MVP, MXD4, MYOF, NOS3, NUAK1, NUPR1, NYNRIN, OLFML3, ORAI3, OXTR, PADI3, PALM2AKAP2,
PAQR7, PDE4C, PGF, PGPEP1, PHLDA3, PI4K2A, PIK3IP1, PLEKHG1, PLK3, PLXNB2, PLXNB3, POLH, PPM1D, PRICKLE2, PRKX, PRKY, PROCR, PRODH, PROM2, PRSS22, PSTPIP2, PTAFR, PTP4A1, PTPRE, RAP2B,
RASSF2, RND1, RNF19B, RPS27L, RRM2B, S100A6, SEMA7A, SERPINB5, SERPINF1, SERTAD1, SESN1, SESN2, SH2D5, SHC4, SIM2, SLC12A4, SLC30A1, SMAD3, SPATA18, SSTR5, ST3GAL1, STEAP3, STOM, STUM, SULF2,
SYNPO, SYTL1, TCEA3, TCP11L2, TGFBR2, TIMP3, TLR2, TMEM40, TNFRSF10A, TNFRSF10B, TNFRSF10C, TNFRSF10D, TNIK, TP53INP1, TRAF4, TRAK1, TRIAP1, UBASH3B, UNC5B, XPC, YPEL2, ZMAT3, ZNF219, ZNF750
